microRNA set: Crohn Disease
Species: Homo sapiens
Database: miEAA, HMDD precursor

microRNAs (41):
- hsa-mir-199a-2
- hsa-mir-590
- hsa-let-7f-2
- hsa-mir-16-1
- hsa-mir-362
- hsa-mir-532
- hsa-let-7d
- hsa-mir-199a-1
- hsa-mir-16-2
- hsa-mir-196a-2
- hsa-mir-107
- hsa-mir-126
- hsa-mir-143
- hsa-let-7b
- hsa-mir-196a-1
- hsa-mir-142
- hsa-mir-361
- hsa-mir-223
- hsa-mir-21
- hsa-mir-192
- hsa-mir-29a
- hsa-mir-4447
- hsa-mir-495
- hsa-mir-99a
- hsa-mir-23a
- hsa-mir-147a
- hsa-mir-31
- hsa-mir-196b
- hsa-mir-149
- hsa-mir-200c
- hsa-let-7e
- hsa-mir-106a
- hsa-mir-301a
- hsa-mir-122
- hsa-mir-191
- hsa-mir-155
- hsa-let-7f-1
- hsa-mir-423
- hsa-mir-203a
- hsa-mir-146a
- hsa-mir-200b
